Organism: Homo sapiens
Source: Harmonizome dataset COMPARTMENTS Text-mining Protein Localization Evidence Scores
Set type: cellular component
Association: protein-cellular component associations from automated text-mining of biomedical literature
Measurement: association by text-mining

Genes (60):
CD99 CD9 SNRPF CD2 GPAT3 KLKB1 TSR1 F11 VWF RHBDL1 PRF1 BAG5 MYRF L1CAM MLC1 GOLPH3 RAB5C CFP RPL23 BAG1 MPP3 GYPA ST3GAL1 NXN PLP1
FMNL1 SORT1 SECISBP2 CD59 TUBB CTSL PSCA MCF2 PDP1 PHGDH EGR2 PGAM1 PCSK6 CLTC RCC1 RPS2 TPT1 ROM1 PARK7 P4HB TSPO CALM3 CALM2 CALM1 KLHL2
SHMT2 CD74 TBX1 RAB5A IL2 PPP1R14A PRDX1 HM13 ACKR1 STX6

Set: microneme
A small, elongated secretory organelle that forms part of the apical complex, located along the main axis of an apicomplexan parasite cell within the extreme apical region and at the periphery under the inner membrane complex. Of the specialized secretory compartments identified in apicomplexans, micronemes discharge their contents first, during initial contact of the parasite's apical pole with the host cell surface. Micronemal proteins function during parasite attachment and penetration into the target cell. (Gene Ontology, GO_0020009)
